fundus albipunctatus
Mus musculus, Rat Genome Database disease ontology annotations

A fundus dystrophy that is characterized by discrete uniform white dots over the entire fundus with greatest density in the midperiphery and no macular involvement.

Identifier: DOID:11105
Synonyms: pigmentary retinal dystrophy; RDH5-RELATED DISORDERS
Parent terms: is a retinal disease; is a fundus dystrophy
Evidence codes: IAGP association of genotype and phenotype; ISO sequence orthology

Genes annotated directly (6):
- Rpe65 (retinal pigment epithelium 65): ISO from ClinVar PMID:18539930
- Mfrp (membrane frizzled-related protein): IAGP from MouseDO
- Rho (rhodopsin): ISO from OMIM; ISO from ClinVar PMID:10967073; ISO from CTD PMID:8554077
- Prph2 (peripherin 2): ISO from CTD; ISO from OMIM; ISO from ClinVar PMID:10193525; 2 more
- Rdh5 (retinol dehydrogenase 5): ISO from OMIM; ISO from CTD PMID:18048336
- Rlbp1 (retinaldehyde binding protein 1): ISO from CTD; ISO from OMIM; ISO from ClinVar PMID:10102298
